microRNA set: GO0030175 filopodium
Species: Mus musculus
Database: miEAA, miRWalk GO mature

microRNAs (27):
- mmu-let-7b-5p
- mmu-miR-7b-5p
- mmu-miR-297a-5p
- mmu-miR-9-5p
- mmu-miR-541-5p
- mmu-miR-136-5p
- mmu-miR-362-5p
- mmu-miR-30e-5p
- mmu-miR-223-3p
- mmu-miR-199a-5p
- mmu-miR-24-3p
- mmu-miR-190a-5p
- mmu-miR-124-3p
- mmu-miR-15a-5p
- mmu-miR-26a-5p
- mmu-miR-758-3p
- mmu-miR-17-5p
- mmu-miR-1a-3p
- mmu-miR-181a-5p
- mmu-miR-133a-3p
- mmu-miR-301b-3p
- mmu-miR-149-5p
- mmu-miR-19b-3p
- mmu-miR-340-5p
- mmu-miR-425-5p
- mmu-miR-34b-5p
- mmu-miR-324-3p
